# proteasome regulatory particle, base subcomplex

Organism: Canis lupus familiaris
Source: Gene Ontology annotations
Aspect: cellular component
Evidence codes: IBA biological aspect of ancestor; IEA electronic annotation

The subcomplex of the proteasome regulatory particle that directly associates with the proteasome core complex.

Genes annotated directly (6):
- PSMD1 (proteasome 26S subunit, non-ATPase 1): part of, IBA; IEA
- PSMD10 (proteasome 26S subunit, non-ATPase 10): colocalizes with, IEA
- A0A8I3MRH1: part of, IEA
- PSMD4 (proteasome 26S subunit ubiquitin receptor, non-ATPase 4): part of, IBA; IEA
- PSMD9 (proteasome 26S subunit, non-ATPase 9): colocalizes with, IBA; IEA
- PSMD2 (proteasome 26S subunit ubiquitin receptor, non-ATPase 2): part of, IBA; IEA

Genes annotated directly: part of, IBA (8):
- A0A8I3P6M7
- LOC100687152 (26S proteasome regulatory subunit 6A-like)
- LOC119877792 (26S proteasome regulatory subunit 10B)
- PSMC1 (proteasome 26S subunit, ATPase 1)
- PSMC2 (proteasome 26S subunit, ATPase 2)
- PSMC3 (proteasome 26S subunit, ATPase 3)
- PSMC4 (proteasome 26S subunit, ATPase 4)
- PSMC5 (proteasome 26S subunit, ATPase 5)

Identifier: GO:0008540
Parent terms: is a protein-containing complex; part of proteasome regulatory particle
